Organism: Xenopus laevis
Source: Xenbase phenotype annotations

Genes whose perturbation gives this phenotype (2):
- vegfa.S (vascular endothelial growth factor A S homeolog): morpholino injection PMID:17412318; mRNA injection PMID:17412318
- vegfa.L (vascular endothelial growth factor A L homeolog): morpholino injection PMID:17412318; mRNA injection PMID:17412318

Phenotype: abnormal vascular plexus morphology
Any unspecified morphological anomaly of the vascular plexus, such as, for example, abnormal shape or colour.
Identifier: XPO:0102412
Synonyms: abnormal morphology of vascular plexus
